GO term: COPII-coated vesicle budding
Species: Candida parapsilosis CDC317
Database: Gene Ontology annotations
Description: The evagination of an endoplasmic reticulum membrane, resulting in formation of a COPII-coated vesicle.
Identifier: GO:0090114
Parent terms: is a vesicle budding from membrane; part of endoplasmic reticulum to Golgi vesicle-mediated transport
Aspect: biological process
Evidence codes: IEA electronic annotation

Genes annotated directly (1):
- SEC23 (GTPase-activating protein): acts upstream of or within, IEA
